# proprioception

Organism: Canis lupus familiaris
Source: Gene Ontology annotations
Aspect: biological process
Evidence codes: IEA electronic annotation

The series of events by which an organism senses the position, location, orientation, and movement of the body and its parts. Proprioception is mediated by proprioceptors, sensory nerve terminals found in muscles, tendons, and joint capsules, which give information concerning movements and position of the body. The receptors in the labyrinth are sometimes also considered proprioceptors.

Genes annotated directly (1):
- TMEM150C (transmembrane protein 150C): involved in, IEA

Identifier: GO:0019230
Parent terms: is a sensory perception; part of neuromuscular process controlling posture
